Organism: Homo sapiens
Source: miEAA, GO Annotations indirect mature

microRNAs (2):
- hsa-miR-1-3p
- hsa-miR-22-3p

microRNA set: galectin complex (GO:1990724)
